Organism: Mus musculus
Source: Mouse Genome Informatics, Mammalian Phenotype annotations of single-gene genotypes

Genes whose perturbation gives this phenotype (5):
- Tle5 (TLE family member 5, transcriptional modulator): Tle5<tm1Grid>/Tle5<tm1Grid> PMID:8573724
- Irs2 (insulin receptor substrate 2): Irs2<tm1Mfw>/Irs2<tm1Mfw> PMID:11014193
- Adcyap1 (adenylate cyclase activating polypeptide 1): Adcyap1<tm1Aba>/Adcyap1<tm1Aba> PMID:12409213
- Csf1 (colony stimulating factor 1 (macrophage)): Csf1<op>/Csf1<op> PMID:9002639
- Mirc33: Mirc33<em1Smoc>/Mirc33<em1Smoc> PMID:34135859

Phenotype: decreased female mating frequency
females do not as frequently engage in sexual behavior
Identifier: MP:0014602
Synonyms: reduced female mating frequency
Parent terms: is a decreased mating frequency
